Organism: Danio rerio
Source: ZFIN single-gene phenotypes, by affected structure or process
Aspect: biological process

Genes whose perturbation gives this phenotype (1):
- sae1 (SUMO1 activating enzyme subunit 1): (disrupted) sae1<hkz5/hkz5> ZDB-PUB-121121-32

Phenotype: protein sumoylation
The process in which a SUMO protein (small ubiquitin-related modifier) is conjugated to a target protein via an isopeptide bond between the carboxy-terminus of SUMO with an epsilon-amino group of a lysine residue of the target protein.
Identifier: GO:0016925
Synonyms: protein sumolation; small ubiquitin-related protein 1 conjugation; SUMO-protein conjugation; sumoylation
Parent terms: is a peptidyl-lysine modification; is a protein modification by small protein conjugation
